microRNA set: GO0006810 transport
Species: Homo sapiens
Database: miEAA, miRWalk GO mature

microRNAs (137):
- hsa-let-7a-5p
- hsa-let-7b-5p
- hsa-let-7c-5p
- hsa-let-7d-5p
- hsa-let-7e-5p
- hsa-let-7f-5p
- hsa-miR-1-3p
- hsa-miR-100-5p
- hsa-miR-101-3p
- hsa-miR-103a-3p
- hsa-miR-106b-5p
- hsa-miR-10a-5p
- hsa-miR-10b-5p
- hsa-miR-122-5p
- hsa-miR-1226-3p
- hsa-miR-1229-3p
- hsa-miR-124-3p
- hsa-miR-125a-5p
- hsa-miR-125b-5p
- hsa-miR-126-3p
- hsa-miR-1260b
- hsa-miR-128-3p
- hsa-miR-1296-5p
- hsa-miR-1301-3p
- hsa-miR-130b-3p
- hsa-miR-132-3p
- hsa-miR-134-5p
- hsa-miR-142-3p
- hsa-miR-145-5p
- hsa-miR-148a-3p
- hsa-miR-148b-3p
- hsa-miR-149-5p
- hsa-miR-155-5p
- hsa-miR-15a-5p
- hsa-miR-15b-5p
- hsa-miR-16-5p
- hsa-miR-17-3p
- hsa-miR-17-5p
- hsa-miR-181a-5p
- hsa-miR-182-5p
- hsa-miR-183-5p
- hsa-miR-185-5p
- hsa-miR-186-5p
- hsa-miR-188-5p
- hsa-miR-18a-3p
- hsa-miR-18a-5p
- hsa-miR-1914-5p
- hsa-miR-192-5p
- hsa-miR-193b-3p
- hsa-miR-195-5p
- hsa-miR-196a-5p
- hsa-miR-196b-5p
- hsa-miR-197-3p
- hsa-miR-19b-3p
- hsa-miR-200a-3p
- hsa-miR-204-5p
- hsa-miR-206
- hsa-miR-20a-5p
- hsa-miR-21-5p
- hsa-miR-210-3p
- hsa-miR-212-3p
- hsa-miR-214-3p
- hsa-miR-215-5p
- hsa-miR-221-3p
- hsa-miR-222-3p
- hsa-miR-23a-3p
- hsa-miR-23b-3p
- hsa-miR-24-3p
- hsa-miR-25-3p
- hsa-miR-26a-5p
- hsa-miR-26b-5p
- hsa-miR-27b-3p
- hsa-miR-296-3p
- hsa-miR-296-5p
- hsa-miR-29c-3p
- hsa-miR-30a-3p
- hsa-miR-30a-5p
- hsa-miR-30b-5p
- hsa-miR-30c-2-3p
- hsa-miR-30c-5p
- hsa-miR-31-3p
- hsa-miR-31-5p
- hsa-miR-3198
- hsa-miR-32-5p
- hsa-miR-320a-3p
- hsa-miR-320b
- hsa-miR-320c
- hsa-miR-324-3p
- hsa-miR-324-5p
- hsa-miR-326
- hsa-mir-328
- hsa-miR-328-3p
- hsa-miR-330-5p
- hsa-miR-331-3p
- hsa-miR-335-5p
- hsa-miR-339-5p
- hsa-miR-33a-5p
- hsa-miR-342-3p
- hsa-miR-345-5p
- hsa-miR-34a-5p
- hsa-miR-361-5p
- hsa-miR-375-3p
- hsa-miR-378a-5p
- hsa-miR-421
- hsa-miR-423-5p
- hsa-miR-425-5p
- hsa-miR-433-3p
- hsa-miR-451a
- hsa-miR-455-3p
- hsa-miR-484
- hsa-miR-488-5p
- hsa-miR-509-3p
- hsa-miR-519c-3p
- hsa-miR-520h
- hsa-miR-532-3p
- hsa-miR-548b-3p
- hsa-miR-615-3p
- hsa-miR-626
- hsa-miR-638
- hsa-miR-652-3p
- hsa-miR-671-3p
- hsa-miR-671-5p
- hsa-miR-7-5p
- hsa-miR-708-5p
- hsa-miR-744-5p
- hsa-miR-760
- hsa-miR-769-3p
- hsa-miR-877-3p
- hsa-miR-877-5p
- hsa-miR-9-5p
- hsa-miR-92a-3p
- hsa-miR-92b-3p
- hsa-miR-93-5p
- hsa-miR-935
- hsa-miR-941
- hsa-miR-96-5p
- hsa-miR-98-5p
